Highly expressed in Eye ciliated epithelial cell
Mus musculus, miEAA, Cellular miRNAome Highly expressed mature

microRNAs (12):
- mmu-let-7c-5p
- mmu-let-7f-5p
- mmu-let-7i-5p
- mmu-miR-100-5p
- mmu-miR-127-3p
- mmu-miR-191-5p
- mmu-miR-21a-5p
- mmu-miR-22-3p
- mmu-miR-222-3p
- mmu-miR-30a-5p
- mmu-miR-92a-3p
- mmu-miR-99b-5p
